# ubiquinone binding (GO:0048039)

Organism: Homo sapiens
Source: miEAA, GO Annotations indirect mature

microRNAs (69):
hsa-miR-26b-5p hsa-miR-23c hsa-miR-23b-3p hsa-miR-6787-3p hsa-miR-556-5p hsa-miR-6747-3p hsa-miR-652-3p hsa-miR-4270 hsa-miR-130a-5p hsa-let-7e-5p hsa-miR-369-3p hsa-miR-7975 hsa-miR-1250-3p hsa-miR-384 hsa-miR-374c-5p hsa-miR-4722-3p hsa-miR-147b-3p hsa-miR-4289 hsa-miR-211-3p hsa-let-7c-5p hsa-miR-125b-5p hsa-miR-3159 hsa-miR-17-5p hsa-miR-362-3p hsa-miR-6833-5p
hsa-miR-5001-3p hsa-miR-5571-3p hsa-miR-577 hsa-miR-374a-5p hsa-miR-6829-3p hsa-miR-455-3p hsa-miR-1247-3p hsa-let-7f-5p hsa-miR-3941 hsa-let-7b-5p hsa-miR-4800-5p hsa-miR-374b-5p hsa-miR-4279 hsa-miR-610 hsa-miR-498-5p hsa-miR-296-3p hsa-miR-6727-3p hsa-miR-6791-3p hsa-miR-6836-3p hsa-miR-1976 hsa-miR-23a-3p hsa-miR-6778-3p hsa-miR-1303 hsa-miR-6754-5p hsa-miR-5692b
hsa-miR-6083 hsa-miR-655-3p hsa-miR-603 hsa-miR-3127-5p hsa-miR-196a-5p hsa-miR-210-3p hsa-miR-5583-3p hsa-miR-6814-5p hsa-miR-5692c hsa-miR-3138 hsa-miR-4752 hsa-miR-8485 hsa-miR-320a-3p hsa-miR-329-3p hsa-miR-4441 hsa-miR-5571-5p hsa-miR-4517 hsa-miR-5680 hsa-miR-6875-3p
